Organism: Homo sapiens
Source: miEAA, NPInter mature

microRNAs (10):
hsa-miR-106a-3p hsa-miR-1197 hsa-miR-1224-3p hsa-miR-130a-3p hsa-miR-202-3p hsa-miR-23a-3p hsa-miR-23b-3p hsa-miR-23c hsa-miR-493-5p hsa-miR-6835-3p

microRNA set: NONHSAG020638
